Gene set: CASC3
Species: Homo sapiens
Database: Enrichr library BioPlex 2017
Set type: proteins that physically interact with the named protein or belong to its complex
Resource: http://bioplex.hms.harvard.edu/

Genes (20):
APOBEC3D CDX1 CELF5 CLK2 EIF4A3 ELAVL2 GSPT2 LUC7L LUC7L2 MAGOH NKAPD1 NXF1 PNN PRDM5 PYM1 SNIP1 TRA2A U2AF2 UPF3A VTI1B
